Organism: Homo sapiens
Source: Enrichr library Human Phenotype Ontology
Set type: genes associated with a phenotype
Resource: http://www.human-phenotype-ontology.org/

Genes (20):
- ADAMTSL4 (ADAMTS like 4)
- CBS (cystathionine beta-synthase)
- COL2A1 (collagen type II alpha 1 chain)
- FBN1 (fibrillin 1)
- FBN2 (fibrillin 2)
- HPGD (15-hydroxyprostaglandin dehydrogenase)
- LETM1 (leucine zipper and EF-hand containing transmembrane protein 1)
- MED12 (mediator complex subunit 12)
- NELFA (negative elongation factor complex member A)
- NSD2 (nuclear receptor binding SET domain protein 2)
- PLOD1 (procollagen-lysine,2-oxoglutarate 5-dioxygenase 1)
- RET (ret proto-oncogene)
- SCARF2 (scavenger receptor class F member 2)
- SKI (SKI proto-oncogene)
- TGFB1 (transforming growth factor beta 1)
- TGFBR1 (transforming growth factor beta receptor 1)
- TGFBR2 (transforming growth factor beta receptor 2)
- UPF3B (UPF3B regulator of nonsense mediated mRNA decay)
- ZDHHC9 (zDHHC palmitoyltransferase 9)
- ZNF469 (zinc finger protein 469)

Gene list: Disproportionate tall stature (HP:0001519)
